Organism: Nakaseomyces glabratus CBS 138
Source: Gene Ontology annotations
Aspect: molecular function
Evidence codes: IDA direct assay

Genes annotated directly (1):
- HAP1A: enables, IDA PMID:39440948

Further genes annotated to more specific terms (1):
CAGL0K05643g

GO term: DNA-binding transcription repressor activity
A DNA-binding transcription factor activity that represses or decreases the transcription of specific gene sets.
Identifier: GO:0001217
Parent terms: is a DNA-binding transcription factor activity
Child terms with annotated genes: DNA-binding transcription repressor activity, RNA polymerase II-specific (1)
